Organism: Mus musculus
Source: DIANA-TarBase v9

Targets supported by HITS-CLIP (776):
2310022A10Rik, Aass, Abcc5, Abhd6, Abl2, Abra, Acadvl, Actn1, Actr2, Acvr1, Adam9, Adamts12, Adcy1, Adnp, Aebp1, Aff1, Agap1, Ago2, Agpat2, Ahcyl1, Ahnak, Ahsa2, Aifm1, Akap10, Akap13,
Akap9, Akna, Akr1d1, Akt3, Aldh1l1, Aldh4a1, Aldh6a1, Alkbh5, Amacr, Ank2, Ankrd13c, Ankrd33b, Ankrd50, Antxr2, Ap3d1, Ap3m1, Ap3m2, Apc, Apob, Arel1, Arfgef1, Arhgap5, Arhgef12, Arid1a, Arid2,
Arih1, Armc8, Armcx2, Arrdc3, Asl, Asph, Atad2b, Atf7ip, Atp11a, Atp11b, Atp1a2, Atp2b1, Atp5f1b, Atp5mf, Atp6v1c1, Atp8b4, Atxn1, Atxn7, AU040320, Aup1, Bach1, Bach2, Bag4, Baz1b, Baz2a,
Bcar3, Bcl2, Bclaf1, Birc6, Bltp2, Bod1l, Brap, Brd10, Brd7, Brinp3, Brix1, Btg2, Bzw2, C1qa, C3, Cacna1b, Cacna2d1, Cadm1, Cald1, Calu, Cant1, Capn2, Caprin1, Capza2, Carmil1,
Casp2, Cbll1, Ccdc141, Ccne1, Ccnjl, Ccnt1, Ccpg1, Cct4, Cdc25b, Cdc37l1, Cdc42se1, Cdh13, Cdk12, Cdk17, Cdk19, Cdk7, Cdk8, Cdon, Cdr2l, Cemip2, Cep170, Cep85, Cflar, Cgnl1, Chd1,
Chd2, Chd3, Chd7, Chd8, Chd9, Chdh, Chst15, Chst3, Chsy3, Ckap5, Clasp2, Clcn3, Clip4, Cltc, Clu, Cluh, Cnot1, Cnot12, Cnot2, Cnot6l, Col12a1, Col5a1, Col5a2, Cops2, Cpeb1,
Cplx1, Cpt2, Cramp1, Crebrf, Crk, Csnk1a1, Ctdsp2, Ctif, Ctnna1, Ctnnal1, Ctnnd1, Ctsb, Cuedc1, Cul5, Cyfip1, Cyth1, Daam1, Dab2, Dazap2, Dcaf6, Dcun1d2, Ddx3y, Des, Dgka, Dgkd,
Dis3, Dkc1, Dlat, Dlc1, Dld, Dmac2l, Dmpk, Dmxl1, Dnajb5, Dnajc14, Dnajc22, Dok1, Dram2, Dse, Dsp, Dst, Dtna, Dusp6, Dync1h1, Dync1li2, Dynlt3, Ece1, Edem2, Edem3, Eea1,
Eef2k, Egfr, Ehbp1, Eif1ad, Eif2b4, Eif4a2, Eif4a3, Eif4e2, Eif4g1, Eif5a2, Eif5b, Elk4, Ell, Emc3, Emp1, Entpd6, Entpd7, Ep400, Epg5, Erbin, Ergic3, Erlin1, Esrra, Esyt2, Ets1,
Eva1a, Exoc6, Ezr, Fam133b, Fam20b, Fam53c, Fam98b, Fasn, Fbln2, Fbp1, Fbxo11, Fbxw7, Fbxw9, Fgf1, Fgl1, Fhl1, Flna, Fn1, Foxp1, Frmd4a, Fto, Fubp1, Fxr2, Gabpb1, Gapvd1,
Gata6, Gatad2a, Gcn1, Get3, Gga2, Ghitm, Gigyf1, Gjc1, Glud1, Gmeb2, Gmps, Gna12, Gnb2, Gnpat, Golgb1, Gosr2, Got2, Gria2, Grn, Gsk3b, Gtpbp2, Guk1, H3f3b, Haao, Hapln1,
Haus3, Hbp1, Hdlbp, Heatr5b, Hectd2, Heg1, Helz, Herc2, Hgsnat, Hid1, Hipk1, Hipk2, Hmgcr, Hnf4a, Hnrnpl, Hnrnpr, Hnrnpu, Homez, Hook1, Hoxa3, Hoxc6, Hsdl2, Hspa5, Hspa9, Hspb7,
Hsph1, Icmt, Idh1, Idh3b, Igf1r, Ikbke, Il1rap, Inafm2, Ing3, Ino80d, Inppl1, Ipmk, Ipo9, Iqgap1, Irx2, Isg20l2, Ist1, Itih3, Itih4, Jam2, Jmjd1c, Kctd16, Kctd21, Kdelr1, Kdelr2,
Kdelr3, Kdm2a, Kdm3b, Kdm4b, Kdm4c, Kdm6a, Kidins220, Kif1a, Kif3b, Kif5a, Kif5c, Kifbp, Klf3, Klf7, Klhdc3, Klhl40, Kmt2a, Kmt2b, Kmt2c, Kmt2d, Kmt5b, Kmt5c, Kpna1, Kpna3, Kpna6,
Lamc1, Larp1, Ldlrad3, Leprotl1, Lfng, Lgi3, Lgmn, Lifr, Lin54, Lin7c, Lmo7, Lmtk2, Lonp1, Lpin2, Lpl, Lpp, Lrig3, Lrp4, Lrrc41, Lrrc47, Lrrc59, Lrrc8a, Lss, Lyst, Macf1,
Man1b1, Man1c1, Map2k7, Map3k1, Map3k11, Map4, Mapk1, Mapk8, Mapt, Marchf6, Marchf7, Marveld1, Masp2, Mbd1, Mdn1, Mecp2, Med1, Med12, Med13, Med13l, Med14, Med17, Megf9, Mettl14, Mfhas1,
Mfn1, Mfsd2a, Mga, Mia3, Mib1, Mideas, Midn, Mink1, Mllt6, Mmp15, Mon2, Mpeg1, Mprip, Mrpl35, Mrpl37, Mrtfa, Msrb3, Mtfr1l, Mtr, Mtrex, Mybl1, Mycbp2, Myh1, Myo10, Myo18b,
Myo1c, Myo1e, Myo9a, Nacc1, Naif1, Nbeal1, Ncan, Ncbp3, Nckap5l, Ncln, Ncoa3, Ndufs4, Nectin3, Nf1, Nfat5, Nfic, Nfx1, Nhsl1, Niban2, Ninl, Nisch, Nkap, Nmd3, Nono, Notch2,
Npc1, Nr1d1, Nrde2, Nsd1, Nsd2, Nsmaf, Nufip2, Nup153, Nup214, Oaf, Ogt, Orc2, Orc5, Osbpl9, Oxct1, Pabpc1, Pafah1b1, Pah, Pakap, Pan2, Parp16, Pbrm1, Pbxip1, Pcdh1, Pcdhga12,
Pcgf6, Pcnx1, Pctp, Pdcd6ip, Pde4dip, Pde5a, Pde9a, Peli2, Pfkl, Pfkm, Phf20, Phip, Pi4k2b, Pik3cb, Pik3ip1, Pitpna, Pkn1, Plagl2, Plat, Plcxd2, Plec, Plekhm3, Plod2, Plpp1, Plpp7,
Plxna1, Plxnc1, Pnpla2, Polr2a, Ppfibp1, Ppp1r14c, Ppp1r9b, Ppp2r1a, Ppp2r1b, Ppp2r3a, Ppp3ca, Ppp6r2, Prdm1, Prox1, Prpf6, Prr14l, Prrc1, Prrc2b, Prrc2c, Prrx1, Prune2, Pskh1, Psmc1, Psme4, Ptar1,
Ptgr2, Ptpa, Ptpn1, Ptpn3, Pum1, Pum2, Purb, Qki, Qser1, Rab11fip2, Rab3gap1, Rab8b, Rabl6, Rad17, Ralgapa2, Ralgds, Ranbp10, Ranbp2, Rb1, Rb1cc1, Rbm17, Rbm18, Rbm20, Rbm25, Rc3h1,
Rcor1, Rela, Rest, Retreg1, Retreg2, Rfx7, Rgs7bp, Rhoq, Ripor1, Rlf, Rnf103, Rnf111, Rnf169, Rnf19a, Rnf20, Rnf38, Rnf44, Rnpepl1, Rora, Rprd1a, Rps19, Rps6ka3, Rragc, Rreb1, Rsbn1,
Rsl1d1, Rsu1, Rufy3, Rusc2, Ryr2, Sanbr, Sap130, Sbno2, Scaf11, Scarb1, Sec16b, Sec23a, Sec23b, Sec23ip, Sec24b, Sec63, Sema4g, Sema6a, Sema6b, Septin2, Serpind1, Setd5, Sfmbt1, Sh3d19, Shc1,
Six4, Skil, Slc12a2, Slc16a1, Slc17a7, Slc1a4, Slc25a32, Slc25a35, Slc25a51, Slc29a1, Slc30a4, Slc35a1, Slc39a14, Slc39a9, Slc3a2, Slc44a2, Slc45a4, Slc4a7, Slc6a8, Slc9a1, Slitrk6, Slk, Smad1, Smad4, Smap1,
Smarcd1, Smg1, Smoc1, Snd1, Snrnp70, Snrpd1, Socs5, Sox11, Sox5, Sp1, Sp3, Spag9, Speg, Sptan1, Sptbn1, Spty2d1, Srrm2, Srsf6, Ssh2, Ssr1, St3gal1, Stab1, Stk10, Stk38l, Strn,
Susd6, Suz12, Syn2, Synpo, Synpo2l, Syvn1, Szrd1, Tacc2, Taf1, Taok1, Tbl1xr1, Tceal8, Tcf20, Tcf7, Tet2, Tfcp2, Tfdp2, Tfrc, Tgfbr1, Tgs1, Thbs1, Tjp1, Tle3, Tlk1, Tlk2,
Tlr4, Tm9sf2, Tmem184b, Tmem234, Tmpo, Tmtc2, Tnks, Tnpo1, Tnrc6a, Tnrc6b, Tns3, Tor3a, Tpm2, Tpm4, Tpp2, Tpr, Tram1, Trap1, Trappc11, Trappc8, Trio, Trmt5, Trub1, Tsc22d1, Ttc17,
Ttc7, Ttn, Txn2, Uba1, Ubap2, Ubap2l, Ube2k, Ubn2, Ubr3, Ubtd1, Uggt1, Ugt1a7c, Ugt2b35, Ulk3, Unc5b, Unc80, Upf1, Upf3b, Usf3, Uso1, Usp22, Usp32, Usp34, Usp45, Usp47,
Usp7, Usp9x, Utp14b, Vcl, Vcpip1, Vmp1, Vps13a, Vps13b, Vps13c, Vps36, Vps37b, Vps4b, Vsir, Vwa8, Wdr6, Wdr7, Wdr82, Wipf2, Wiz, Wnk1, Wnt2, Wwp1, Xpo1, Ybx1, Yod1,
Ywhab, Ywhag, Zbtb20, Zbtb24, Zbtb39, Zc3h14, Zdhhc20, Zdhhc21, Zdhhc7, Zeb1, Zfand3, Zfhx2, Zfhx3, Zfhx4, Zfp292, Zfp385a, Zfp523, Zfp652, Zfp820, Zfta, Zfyve1, Zmym2, Znrf3, Zscan29, Zswim3,
Zswim8

Targets supported by HITS-CLIP, Luciferase Reporter Assay (2):
Bak1, Ppp2ca

Targets supported by HITS-CLIP, Luciferase Reporter Assay, Microarrays (1):
Itch

Targets supported by HITS-CLIP, Microarrays (48):
C1galt1, Lactb, Ammecr1, Gpat3, Trp53inp1, Nemp1, Nck2, Sephs2, Bcl2l13, Dennd6a, Adgre5, Sfpq, Ikzf5, Lpar6, Fbxo33, Sec14l2, Wdr81, Ube4a, A130010J15Rik, Mat2a, Tmem168, Ubn1, St8sia4, Usp12, Alg6,
Prrc2a, Ccdc71l, Dhx33, Xrn1, Snrnp40, Zfp322a, Dnajc10, Ppat, Srsf7, Rhebl1, Foxn3, Suv39h1, Etfdh, Atp1b1, 6030458C11Rik, Amotl2, Tmed9, Socs4, Ppp4r3a, Gls, Retreg3, Dhx9, Zkscan8

Targets supported by HITS-CLIP, Microarrays, qCLASH (2):
Dus1l Zfp281

Targets supported by HITS-CLIP, qCLASH (16):
- Ndufs3 (NADH:ubiquinone oxidoreductase core subunit S3)
- Lrig1 (leucine-rich repeats and immunoglobulin-like domains 1)
- Ythdf3 (YTH N6-methyladenosine RNA binding protein 3)
- Ddb1 (damage specific DNA binding protein 1)
- Atxn1l (ataxin 1-like)
- Col1a1 (collagen, type I, alpha 1)
- Glyr1 (glyoxylate reductase 1 homolog (Arabidopsis))
- Eaf1 (ELL associated factor 1)
- Txnip (thioredoxin interacting protein)
- Fxr1 (FMR1 autosomal homolog 1)
- Uck2 (uridine-cytidine kinase 2)
- Jarid2 (jumonji and AT-rich interaction domain containing 2)
- Nudcd2 (NudC domain containing 2)
- mt-Nd1 (NADH dehydrogenase 1, mitochondrial)
- Cog1 (component of oligomeric golgi complex 1)
- Mcl1 (myeloid cell leukemia sequence 1)

Targets supported by Luciferase Reporter Assay (5):
Bbc3, Tdg, Sel1l, Ppp1ca, Prkra

Targets supported by Microarrays (637):
1110032F04Rik, 1600012H06Rik, 1700020L24Rik, 1700066M21Rik, 2310057J18Rik, 2610318N02Rik, 4930522L14Rik, 5730480H06Rik, 9930012K11Rik, 9930111J21Rik2, AB124611, Abcb6, Abcb7, Abcg2, Abhd2, Abtb1, Adam28, Agap2, Agps, Aldh3b1, Aldob, Alg1, Anapc2, Anxa9, Aoc2,
Ap4s1, Ap5m1, Apmap, Arhgap25, Arhgef11, Arhgef39, Arid3a, Arl4d, Art4, Asic1, Aspn, Astn2, Atad2, Atg4d, Atg5, Atp11c, Atp23, Atp2c1, Atp6v0a2, Aym1, B3galt6, B3gnt5, Banf2, BC048507, Bcdin3d,
Bcl2l12, Bfsp2, Birc5, Bloc1s2, Blzf1, Bmp3, Brms1, Bsph1, Bud23, Bud31, C1galt1c1, C330018D20Rik, C5ar2, Cacul1, Caly, Capn11, Casp7, Casp9, Ccdc125, Ccdc13, Ccdc174, Ccnc, Ccnq, Ccr7, Cd24a,
Cd37, Cd3d, Cd3e, Cdc37, Cdc42ep3, Cdc6, Cdkl1, Cdkn2aip, Cenps, Cep19, Cetn3, Cfap300, Cfap95, Chchd4, Chrnd, Chtf8, Cisd1, Clcn4, Cldn18, Cldn34c1, Clec4a4, Clpsl2, Clstn2, Cma2, Cmtm7,
Cmtr2, Cnga1, Cnot6, Coa6, Commd2, Commd5, Cops7b, Cort, Cplx3, Cpm, Cpne2, Cpne7, Creb3, Crip1, Crls1, Csde1, Csrnp1, Csrnp3, Cstf2t, Ctbs, Ctsk, Ctsw, Cxcr4, Cyb561d1, Cyb561d2,
Cyb5r4, Cyp17a1, Cyp2t4, Cyp4f14, Cyrib, Dcp2, Dcph1, Ddx23, Ddx56, Dedd2, Dennd1a, Derl3, Dgcr2, Disp1, Dlx3, Dmtn, Dnajb1, Dnajb3, Dnajc25, Dnph1, Dok6, Dscc1, Dtymk, Dusp10, Dusp11,
Dusp21, Dusp23, Dusp28, Dut, Dvl3, Dyrk1b, E2f2, E2f8, Eed, Efemp1, Ehd2, Ehmt1, Eid2, Ell3, Elmod2, Elp6, Endou, Enpep, Entpd4, Entpd5, Eola1, Epha2, Esco1, Etd, Exo1,
Fam13c, Fam161b, Fam167b, Fam174c, Fam217a, Fam98c, Fancb, Fancf, Fastkd3, Fastkd5, Fbxl17, Fbxo38, Fdxacb1, Fem1c, Fen1, Fignl1, Fkbpl, Flcn, Flywch2, Fmr1, Foxf1, Fpr-rs4, Fscn3, Fxyd1, Fyn,
G6pc1, Gabpb2, Gabrb1, Gabrr2, Galns, Galnt12, Gata5, Gatad1, Gcdh, Gem, Gfi1, Gh, Gimap5, Gimap9, Gin1, Gja3, Gm266, Gm49322, Gm6729, Gpcpd1, Gpr88, Gramd2a, Gstp3, Guca2b, H1f1,
H1f4, H1f5, H2ac1, H2ac21, H2ac4, H2al1e, H2bc3, H3c1, H3c11, H3c14, H3c4, H3c7, H4c11, H4c12, H4c14, H4c17, H4c3, H4c4, H4c9, H6pd, Hacd3, Hap1, Hbs1l, Hdac1, Hdac3,
Hdhd3, Hells, Herc4, Hes1, Hes2, Hes5, Hexim1, Hipk4, Hjv, Hmgb2, Hnrnpdl, Hoxb4, Hpdl, Hs2st1, Hsf2, Iba57, Icam2, Id3, Igll1, Ihh, Il16, Immp1l, Ing1, Irf4, Itgb6,
Itgb7, Itpkc, Kbtbd3, Kbtbd4, Kbtbd8, Kcng1, Kctd20, Kdsr, Kif19a, Klhl21, Klhl25, Klhl32, Klhl9, Klra1, Klra4, Klra7, Klra9, Knop1, Kpna4, Krtap19-4, Krtap19-5, Kynu, Lats1, Lbx2, Lck,
Lcn10, Ldha, Leo1, Lgr5, Limch1, Lipa, Lipc, Lipt2, Lmbr1l, Lnpep, Lrr1, Lrrc34, Lrrk1, Lrrn3, Lsm3, Lsm5, Lsm6, Lsm8, Ltc4s, Ly6g6d, Ly96, Lyn, Lysmd3, M6pr, Magee2,
Magoh, Mapda, Marcks, Mars2, Mat1a, Mat2b, Mblac1, Mbnl3, Megf10, Mettl18, Mettl25, Mettl5, Mmrn2, Mogs, Mpdu1, Mphosph6, Mpz, Mreg, Mrgprb3, Mrpl16, Mrpl46, Mrps14, Mrps18c, Ms4a4b, Msantd2,
Msl2, mt-Nd3, Mt3, Mtfp1, Mxi1, Mybl2, Myh10, Myl4, Myl6, Mzb1, Naa40, Naalad2, Nanp, Narf, Natd1, Ndufaf8, Ndufb2, Ndufc1, Nectin4, Neu1, Nifk, Nipa2, Nog, Npl, Npvf,
Npy4r, Nrm, Nscme3l, Nt5dc1, Nudt3, Nudt5, Nup210, Nxpe4, Nxt1, Nxt2, Odf4, Ogg1, Or10ac1, Or10p21, Or12k8, Or14a256, Or4a2, Or4c101, Or4p7, Or52s1, Or55b4, Or5ac16, Or5b95, Or5h19, Or5m3b,
Or5t9, Or6c35, Or8g54, Oscar, Osgin2, Osr1, Ovca2, P2rx4, P2ry10b, P3h1, Pank2, Pcdhb22, Pck1, Pclaf, Pcna, Pdf, Pdhx, Pes1, Pex14, Pf4, Pgap3, Pheta1, Pi4kb, Pigo, Pigt,
Pigw, Pipox, Pla2g2e, Pla2g4b, Pld4, Pnn, Pno1, Pnpo, Pofut4, Polm, Polr2h, Polr2k, Polr3k, Pomgnt1, Pop5, Pop7, Pot1a, Pou3f1, Pphln1-ps1, Ppih, Ppil4, Ppwd1, Prmt9, Prpf18, Prpf4,
Prps1l3, Prss57, Prtg, Psmg3, Ptgr3, Ptk7, Ptms, Ptpn18, Rab19, Rab3a, Rad51ap2, Rap1gap2, Rasgrp2, Rbis, Rbm12, Rbm12b1, Rbm14, Rbm4, Rbm45, Rce1, Rdh10, Rdh7, Resp18, Retnlb, Rex2,
Rfc5, Rgcc, Rgsl1, Rhot2, Ripk2, Rnaseh2b, Rnf149, Rom1, Rps7, S100a13, Sap30bp, Scml4, Scn5a, Sdc4, Sema4b, Serpina3k, Sertad3, Sesn3, Sh3bp5l, Siah1b, Sirt1, Slamf6, Slamf8, Slc10a3, Slc16a12,
Slc23a2, Slc30a6, Slc35b2, Slc35g1, Slc37a3, Slc38a10, Slc38a5, Slc39a8, Slc46a3, Slc5a6, Slc6a2, Slc9a7, Slco4a1, Smg6, Smim12, Smim19, Smim7, Snx8, Sohlh2, Speer4f1, Spink13, Spint2, Spn, Sprr2a1, Srfbp1,
Srp19, Srpx2, Srsf1, Srsf10, Srsf3, Ssxb8, Steep1, Stk11ip, Sun1, Supt4a, Syk, Syncrip, Taf11, Taf1a, Taf4, Taf8, Tarbp2, Tas2r109, Tatdn2, Tedc1, Tekt4, Tent4b, Tfap4, Thg1l, Thoc1,
Thumpd3, Tifa, Tigd3, Tlcd4, Tle5, Tm6sf2, Tmem123, Tmem126a, Tmem128, Tmem185a, Tmem19, Tmem243, Tmem253, Tmem255a, Tmem42, Tmem50b, Tmem64, Tmem69, Tmtc1, Tnfrsf19, Tnfsf4, Tpgs1, Tph1, Tra2a, Traf3,
Traf4, Trim65, Trp53, Trp53rkb, Tsacc, Tspan2, Tspoap1, Ttc13, Ttc33, Ttll9, Tube1, Txn1, Tyw2, Ube2g1, Ugt1a6a, Upp1, Uros, Ust, Uts2r, Vim, Vipr1, Vma22, Vmn1r87, Vmn2r26, Wdr55,
Wdr5b, Wdr73, Wdr76, Wsb2, Yeats4, Zap70, Zbed4, Zbtb33, Zbtb9, Zdhhc24, Zfand2a, Zfp24, Zfp260, Zfp282, Zfp352, Zfp36l3, Zfp507, Zfp568, Zfp62, Zfp653, Zfp672, Zfp747, Zfp799, Zfp827, Zfp830,
Zfp84, Zfp879, Zfp938, Zfp943, Zfp947, Zfp953, Zfp982, Zfr, Zgrf1, Zmym1, Znhit3, Zscan21

Targets supported by Microarrays, qCLASH (3):
H4c16, Atp1a1, Tor2a

Targets supported by qCLASH (43):
Actb Cct6a Chpf2 Ddx46 Dlx6 Dnajc7 Eef2 Eif3a Gm21833 Golga4 Gpr108 Grk1 Hsp90b1 Ice1 Klrg2 Lmnb1 Mfsd12 mt-Co1 mt-Nd6 Nars1 Or4f14b Pa2g4 Prmt2ip Psmd6 Rab11fip3
Rhox8 Rpl35 Rpl4 Sez6l Slc67a2 Sox12 Syne1 Tbrg1 Tedc2 Tmem214 Tmem245 Tmem38b Tnfrsf1b Ube2q1 Vmn2r79 Vsig8 Zfp41 Zfp654

microRNA: mmu-miR-125b-5p
